Gene set: SMARCA4
Species: Homo sapiens
Database: Harmonizome dataset Hub Proteins Protein-Protein Interactions
Description: SWI/SNF related, matrix associated, actin dependent regulator of chromatin, subfamily a, member 4. The protein encoded by this gene is a member of the SWI/SNF family of proteins and is similar to the brahma protein of Drosophila. Members of this family have helicase and ATPase activities and are thought to regulate transcription of certain genes by altering the chromatin structure around those genes. The encoded protein is part of the large ATP-dependent chromatin remodeling complex SNF/SWI, which is required for transcriptional activation of genes normally repressed by chromatin. In addition, this protein can bind BRCA1, as well as regulate the expression of the tumorigenic protein CD44. Mutations in this gene cause rhabdoid tumor predisposition syndrome type 2. Multiple transcript variants encoding different isoforms have been found for this gene. [provided by RefSeq, May 2012] (NCBI Entrez Gene Database, 6597)
Link: http://www.ncbi.nlm.nih.gov/gene/6597
Set type: hub protein
Association: protein-hub protein associations from aggregated protein-protein interaction data
Measurement: association by data aggregation

Genes (144):
TP53, NR4A2, IKZF1, KLF1, CCNE1, CEBPB, CSNK2A1, AHR, RFC1, PML, AR, NPM1, CARM1, NCOA1, MYOG, TAF9, NONO, SRGAP3, RBBP4, NEUROD1, CDKN2A, PALS2, NR3C1, HNRNPC, WRNIP1,
JUNB, BRCA1, MYC, BRD7, ARID2, ADNP, GABARAPL2, HDAC1, PMS2, RB1, KIF22, HDAC3, NF1, HIF1A, ATF3, ACTB, PRMT5, RPA1, MYOCD, KPNA2, MRTFA, SMARCD2, DDX52, STAT5A, BAZ1B,
NCOR2, RBL1, HSF4, CREB1, CDX2, MYOD1, PBX1, HSF1, HDAC2, PHB1, CIITA, SMARCA2, RELB, NR1H2, BCL7B, BCL7A, WDR77, NFKB2, CBX5, IRF1, POLR2A, TCF3, ZMYND11, ETS2, HSP90B1,
MCPH1, RAP1A, MARK4, DDX5, STK11, MPHOSPH6, BRWD1, SMARCB1, CREBBP, GMNN, ARID1A, RBL2, PCNA, SS18L1, TAF10, CEBPA, H3-3A, ADD1, SMARCD1, IKBKE, SIN3B, USF1, POU5F1, LMNB1, SMARCA4,
RXRA, SP1, CTNNB1, ESR1, VDR, STAT1, MED17, DPF2, SIN3A, H2AX, FANCA, STAT2, CHMP5, SMAD2, PABPN1, SMARCE1, ZMYND8, REST, NCOR1, SMARCC1, PAX6, NEUROG2, ACTL6A, ARID1B, MYEF2,
TAT, SS18, GATA1, CDYL, RFXAP, ZMIZ2, PBRM1, TMF1, SRF, ING1, BCL7C, STAT3, SMARCC2, UBE2O, CHD4, SMAD3, RCOR1, HIC1, NFE2L2
